GPBP1L1 (GC-rich promoter binding protein 1 like 1)
Homo sapiens, ChEA3 tissue library, pancreas

Content: genes co-expressed with the factor in samples of this tissue

Co-expressed genes (300):
EFCAB14 TRAPPC11 USO1 HSD17B4 TRAPPC8 WDR11 ATP7A PUM2 ZNF146 FAM20B WASHC4 HADHA GTF2A1 SPOPL KLHL12 CLINT1 CMPK1 IQGAP1 EPS15 PIGN ZMYM4 ATP11B COPG2 ABCD3 RPRD1A
VPS41 CDC42 COPB2 TASOR TOP2B ATF2 TBC1D23 TSLIG3B ZNF143 CTR9 MAPK1 SMARCA5 EXOC6 HEATR5B EIF4B EFL1 NBR1 PPP1CB MAN2A1 STT3B BTRC DCTN4 SPTY2D1 ACSL4 RAB10
RMND5A WDR48 POLR2B FBXL4 SACM1L ATRN EIF4EBP2 ZNF322 POT1 CREB1 HMG20A PTP4A2 CGGBP1 GSR DDX6 VIRMA TCAIM STAM2 SRBD1 TRMT1L GMCL1 TMEM181 SEPTIN2 COPB1 SMAD5
SPAST AHCYL1 G3BP2 TMEM263 ZBTB6 ZNF845 UBR1 PDCD4 GOLM2 SKIC3 CLCN3 EXOC2 CHUK ARNT PDS5A SMAD4 APPL1 PAPOLA FBXO38 MFAP3 ATP13A3 PIK3CA MED23 CAND1 ZNF28
CHM SPART DENND11 WSB2 ARFGEF1 SRP54 MTM1 TBC1D5 KDM1B ASB7 SEC22B MFN1 NCOA4 RP11-835E18.4 PLRG1 CSTF2T GABPA EXOC4 OSBP UBE4B OXSR1 PRRC1 HPS3 MAP2K4 ZBTB44
UBQLN1 ARCN1 YTHDF3 MPP7 ELMOD2 FAM114A2 MSL2 TM9SF3 TAF13 PPP4R3B LONRF1 UFL1 CSDE1 PTPN11 RAB8B LYSMD3 RHOT1 RPS6KC1 ZSCAN23 FIG4 PUM1 ANKRD13C CASC3 TMX2P1 EIF3E
EXD2 RNF20 MTMR12 PDCD6IP AP1G1 EDEM1 CD2AP WDR47 ATP2C1 DUSP16 AP3M1 ZNF510 USP32 DHX40 NSF MIOS FAM120B BBS10 KLHDC10 NUDT12 SCYL2 COG5 THAP12 TEX2 ZBTB41
USP12 VPS54 RBL2 EGLN1 GIPC2 SLC39A6 PAFAH1B1 UHMK1 UGDH COG6 CEPT1 EXOC5 SETD7 GDI2 NRAS SNX14 YWHAE ZNF148 CUL3 ABI1 ZNF468 TNKS2 SLC39A9 LRBA DENND4C
RAP2A IPMK EFR3A API5 DHX15 NRDC UBP1 PANK3 USP47 APPBP2 FHIP2A TOM1L1 ARFIP1 KPNA6 EPRS1 RPL4 TXNDC16 PIKFYVE MTREX ARFGEF2 ATP6V1C1 ZRANB1 OR2C3 PPM1B ZFR
EDEM3 DCLRE1A UBE4A KLHL2 STARD7 HIF1AN CMTM6 ZNF449 CPNE3 RAB6A ZNF354C CASP7 ZMAT2 KIDINS220 LIG4 ZNF45 TDP2 ZBTB33 ZMYND11 PPP2R5A PARG DIP2B SNRNP48 ZFYVE9 ADPRH
RIC8B GOLPH3 ZNF770 ZNF41 ZFP1 WAPL ZNF81 SGMS1 OCRL ZNF252P RPS3A RABEP1 PPP3CB CRKL EIF3L URI1 PRKACB SAMTOR FPGT LMAN1 CAP1 BIRC2 ASXL2 GNA13 SMU1
DDX3X SOS2 CEP120 DDX50 PLS1 SNX25 CSNK1A1 TRPM7 HSDL1 TC2N GOLPH3L CRNKL1 RP11-113D6.10 CCDC117 USP9X NOMO1 VPS26C SSR1 LAMP2 STXBP3 ZNF616 RNF11 SLC35F5 ATXN7L3B HNRNPC
